Organism: Homo sapiens
Source: Human Phenotype Ontology gene annotations

Genes with this phenotype in their diseases (13):
- MST1 (macrophage stimulating 1): Primary sclerosing cholangitis (ORPHA:171, occasional)
- GPR35 (G protein-coupled receptor 35): Primary sclerosing cholangitis (ORPHA:171, occasional)
- PKHD1 (PKHD1 ciliary IPT domain containing fibrocystin/polyductin): Autosomal recessive polycystic kidney disease (ORPHA:731, frequent)
- HLA-DQA1 (major histocompatibility complex, class II, DQ alpha 1): celiac disease (OMIM:212750)
- HLA-DQB1 (major histocompatibility complex, class II, DQ beta 1): celiac disease (OMIM:212750)
- TCF4 (transcription factor 4): Primary sclerosing cholangitis (ORPHA:171, occasional)
- AMACR (alpha-methylacyl-CoA racemase): Congenital bile acid synthesis defect type 4 (ORPHA:79095, occasional)
- SBDS (SBDS ribosome maturation factor): Shwachman-Diamond syndrome (ORPHA:811, frequent)
- TJP2 (tight junction protein 2): hypercholanemia, familial 1 (OMIM:607748)
- DNAJC21 (DnaJ heat shock protein family (Hsp40) member C21): Shwachman-Diamond syndrome (ORPHA:811, frequent)
- SEMA4D (semaphorin 4D): Primary sclerosing cholangitis (ORPHA:171, occasional)
- DZIP1L (DAZ interacting zinc finger protein 1 like): Autosomal recessive polycystic kidney disease (ORPHA:731, frequent)
- EFL1 (elongation factor like GTPase 1): Shwachman-Diamond syndrome (ORPHA:811, frequent)

Phenotype: Decreased circulating vitamin K concentration
The concentration of vitamin K in the blood circulation is below the lower limit of normal.
Identifier: HP:0011892
Synonyms: Low levels of vitamin K
Parent terms: is a Abnormal circulating vitamin K concentration
